# DLD1

Organism: Homo sapiens
Source: Harmonizome dataset CCLE Cell Line Gene Expression Profiles
Set type: cell line
Association: gene-cell line associations by differential expression of gene across cell lines
Measurement: gene expression by microarray

Human colon adenocarcinoma established from a colorectal adenocarcinoma. (BRENDA Tissue and Enzyme Source Ontology, BTO_0000391)

High expression (126):
- CRTAM (cytotoxic and regulatory T cell molecule)
- LOC100506082
- IFT25 (intraflagellar transport 25)
- LRRC42 (leucine rich repeat containing 42)
- KRT71 (keratin 71)
- TNNC1 (troponin C1, slow skeletal and cardiac type)
- KCNV1 (potassium voltage-gated channel modifier subfamily V member 1)
- LOC339298 (uncharacterized LOC339298)
- PERP (p53 apoptosis effector related to PMP22)
- TMEM52B (transmembrane protein 52B)
- TAX1BP1 (Tax1 binding protein 1)
- CTBP2 (C-terminal binding protein 2)
- HOXA11 (homeobox A11)
- CCT4 (chaperonin containing TCP1 subunit 4)
- LOC284798 (uncharacterized LOC284798)
- RCC1 (regulator of chromosome condensation 1)
- HOXB-AS3 (HOXB cluster antisense RNA 3)
- CEP76 (centrosomal protein 76)
- RAB1A (RAB1A, member RAS oncogene family)
- GDPD3 (glycerophosphodiester phosphodiesterase domain containing 3)
- PITX2 (paired like homeodomain 2)
- WBP4 (WW domain binding protein 4)
- ATP2C1 (ATPase secretory pathway Ca2+ transporting 1)
- UGP2 (UDP-glucose pyrophosphorylase 2)
- POLN (DNA polymerase nu)
- ARHGAP32 (Rho GTPase activating protein 32)
- RORA (RAR related orphan receptor A)
- AXIN2 (axin 2)
- IGFL2 (IGF like family member 2)
- HOXB9 (homeobox B9)
- CYP2J2 (cytochrome P450 family 2 subfamily J member 2)
- BMP4 (bone morphogenetic protein 4)
- CYP4A11 (cytochrome P450 family 4 subfamily A member 11)
- LCOR (ligand dependent nuclear receptor corepressor)
- HOTTIP (HOXA distal transcript antisense RNA)
- PF4 (platelet factor 4)
- POMP (proteasome maturation protein)
- LOC148696 (uncharacterized LOC148696)
- PRR9 (proline rich 9)
- MGAT5 (alpha-1,6-mannosylglycoprotein 6-beta-N-acetylglucosaminyltransferase)
- PKNOX1 (PBX/knotted 1 homeobox 1)
- APOBEC3B (apolipoprotein B mRNA editing enzyme catalytic subunit 3B)
- OLR1 (oxidized low density lipoprotein receptor 1)
- C1D (C1D nuclear receptor corepressor)
- CCL26 (C-C motif chemokine ligand 26)
- EREG (epiregulin)
- CPOX (coproporphyrinogen oxidase)
- MSH4 (mutS homolog 4)
- HOXA6 (homeobox A6)
- CCDC186 (coiled-coil domain containing 186)
- NHLRC2 (NHL repeat containing 2)
- UBE2D1 (ubiquitin conjugating enzyme E2 D1)
- ECHDC1 (ethylmalonyl-CoA decarboxylase 1)
- RRM1 (ribonucleotide reductase catalytic subunit M1)
- DCBLD1 (discoidin, CUB and LCCL domain containing 1)
- ALDH1B1 (aldehyde dehydrogenase 1 family member B1)
- BTBD8 (BTB domain containing 8)
- PPID (peptidylprolyl isomerase D)
- H1-4 (H1.4 linker histone, cluster member)
- CEBPZ (CCAAT enhancer binding protein zeta)
- DNAAF10 (dynein axonemal assembly factor 10)
- LINC01565 (long independently transcribed non-coding RNA 1565)
- DOCK8-AS1 (DOCK8 antisense RNA 1)
- POFUT3 (protein O-fucosyltransferase 3)
- PIGL (phosphatidylinositol glycan anchor biosynthesis class L)
- SERP2 (stress associated endoplasmic reticulum protein family member 2)
- ENTREP2 (endosomal transmembrane epsin interactor 2)
- CTDSPL (CTD small phosphatase like)
- NUDT15 (nudix hydrolase 15)
- ACAA2 (acetyl-CoA acyltransferase 2)
- RAB27B (RAB27B, member RAS oncogene family)
- FAM171B (family with sequence similarity 171 member B)
- HOXB3 (homeobox B3)
- CDC14C (cell division cycle 14C)
- VPS54 (VPS54 subunit of GARP complex)
- NKX3-1 (NK3 homeobox 1)
- ATL2 (atlastin GTPase 2)
- PSMD13 (proteasome 26S subunit, non-ATPase 13)
- UEVLD (UEV and lactate/malate dehyrogenase domains)
- CXCL5 (C-X-C motif chemokine ligand 5)
- SLC1A1 (solute carrier family 1 member 1)
- RABL3 (RAB, member of RAS oncogene family like 3)
- GCC2 (GRIP and coiled-coil domain containing 2)
- NAA35 (N-alpha-acetyltransferase 35, NatC auxiliary subunit)
- GRHL3 (grainyhead like transcription factor 3)
- MCFD2 (multiple coagulation factor deficiency 2, ER cargo receptor complex subunit)
- DIO3OS (DIO3 opposite strand upstream RNA)
- CRB3 (crumbs cell polarity complex component 3)
- RASSF7 (Ras association domain family member 7)
- CHMP2B (charged multivesicular body protein 2B)
- TRIM15 (tripartite motif containing 15)
- ULBP3 (UL16 binding protein 3)
- HOXA13 (homeobox A13)
- FAT1 (FAT atypical cadherin 1)
- CST11 (cystatin 11)
- C1orf105 (chromosome 1 open reading frame 105)
- TMCO2 (transmembrane and coiled-coil domains 2)
- PRAG1 (PEAK1 related, kinase-activating pseudokinase 1)
- RASSF9 (Ras association domain family member 9)
- IPO7 (importin 7)
- MLLT3 (MLLT3 super elongation complex subunit)
- CST7 (cystatin F)
- RRP8 (ribosomal RNA processing 8)
- ABHD6 (abhydrolase domain containing 6, acylglycerol lipase)
- ZFP57 (ZFP57 zinc finger protein)
- LHX5 (LIM homeobox 5)
- C4BPB (complement component 4 binding protein beta)
- ILDR2 (immunoglobulin like domain containing receptor 2)
- USP38 (ubiquitin specific peptidase 38)
- OR10C1 (olfactory receptor family 10 subfamily C member 1)
- TCF7L2 (transcription factor 7 like 2)
- TTLL13 (tubulin tyrosine ligase like 13)
- NFAT5 (nuclear factor of activated T cells 5)
- H1-3 (H1.3 linker histone, cluster member)
- ROCK1 (Rho associated coiled-coil containing protein kinase 1)
- ABO (ABO, alpha 1-3-N-acetylgalactosaminyltransferase and alpha 1-3-galactosyltransferase)
- ESRP2 (epithelial splicing regulatory protein 2)
- NUP50 (nucleoporin 50)
- TWSG1 (twisted gastrulation BMP signaling modulator 1)
- MTNR1A (melatonin receptor 1A)
- IPMK (inositol polyphosphate multikinase)
- ME1 (malic enzyme 1)
- AFAP1-AS1 (AFAP1 antisense RNA 1)
- IL20RA (interleukin 20 receptor subunit alpha)
- SLC7A13 (solute carrier family 7 member 13)
- AP1S1 (adaptor related protein complex 1 subunit sigma 1)

Low expression (89):
ANO6, SEC31A, MRI1, PRPS1, ZNF155, KRTAP19-3, UGT2B4, TRIM17, TSPAN3, SYCP1, MTERF1, PLEKHA8P1, EXO5, PDGFRA, TNPO2, AAR2, WNT7A, ZNRF2, KCNJ2-AS1, DKFZP586I1420, INSL5, DICER1, PPP1R12C, LOC646762, PEBP4,
MECP2, INTS11, ELOVL5, LOC100505942, ZNF302, AP5Z1, FAM193B, ZNF512B, FAM194C, ZMAT2, MSH6, LINC00526, RAB24, LINC00487, CNMD, KATNIP, MEPCE, TOGARAM1, ABCB6, LINC01550, DBN1, ZNF22, WRNIP1, TIGD7, SSBP2,
ZNF512, VAPB, ZMYM3, LOC100507630, SYT5, PHKB, NOL4L, ZNF75A, KIFAP3, ATAD2B, GNAT3, ZNF182, CCL23, LPAR3, DLG4, NSG2, ZNF548, USP24, CCNJL, INTS3, KDM8, CHST12, KANSL3, IFI35, ZNF615,
TGM3, CDC73, MEOX2, MSN, ANXA10, HHAT, FNBP1, CFAP54, CMTM5, USP31, LGALS9, DAB2IP, RTEL1-TNFRSF6B, PAQR9
